# acyltransferase activity, acyl groups converted into alkyl on transfer

Organism: Candida dubliniensis CD36
Source: Gene Ontology annotations
Aspect: molecular function
Evidence codes: IEA electronic annotation

Catalysis of the transfer of an acyl group from one compound (donor) to another (acceptor), with the acyl group being converted into alkyl on transfer.

Genes annotated directly: enables, IEA (5):
- CIT1 (citrate (Si)-synthase)
- LYS21 (homocitrate synthase)
- LEU42 (Leu42p)
- LYS22 (Lys22p)
- LEU4 (2-isopropylmalate synthase)

Identifier: GO:0046912
Synonyms: acyltransferase, acyl groups converted into alkyl on transfer; transferase activity, transferring acyl groups, acyl groups converted into alkyl on transfer
Parent terms: is a acyltransferase activity
Child terms with annotated genes: 2-isopropylmalate synthase activity (1); homocitrate synthase activity (1)
